Organism: Homo sapiens
Source: Enrichr library Rummagene kinases
Set type: gene sets mined from supplementary tables of open-access papers
Resource: https://rummagene.com/

Genes (110):
HLF, RUNX1T1, FXR1, H2AC8, COL5A2, NCOA2, THBS2, BRCA2, ALB, CDKN1B, MRTFA, SEMA6A, CDH11, HOXB13, EPHB2, PAK1, ITK, PRKAA1, NUTM2D, MAPK3, WT1, CCND3, NUTM2F, IL6ST, PCLO,
RNF213, DTX1, PTGS1, ZNF384, TMPRSS2, LRRK2, GLB1L3, MYH14, TRPC5, NSD3, BCR, SGCZ, PHF1, ABCC1, LRTM3, DNMT3A, FH, ETS1, CHD9, STAG2, SUCLG2, SLC22A3, SRD5A2, ARID2, MDM2,
SNX29P2, TOP2B, CLTC, ARAP3, OR2T29, PLCB1, NLRC3, XRCC1, NOTCH3, PTPRO, TXNIP, FGF10, NUTM2G, GPX1, B2M, CYP3A5, DMD, TBL1XR1, BTLA, CSF1R, MSH4, NTRK2, FMN2, CUX1, BBS9,
EPHA4, HSD3B2, USH2A, KIT, ACVRL1, RB1, PTCH2, CSF1, NUTM2B, LEF1, NUTM2A, KEL, FAS, KMT2C, SLX4, PBRM1, OR2T5, IRF2, MYCLP1, HSD3B1, SNX29, IGF2R, GALNT12, CACNA1E, H2AC4,
RASGRP1, EIF4G3, PIK3R1, RPS6KB1, NUTM2E, OR2T4, HCN1, TEC, EXT1, MYCL

Set: PMC8296534-12885 2021 8309 MOESM1 ESM.docx-0-ACVR1B ACVR1B
Study: PMC8296534
